# GOBP_RESPIRATORY_BURST

Organism: Homo sapiens
Source: MSigDB 2026.2.Hs, GO biological process

respiratory burst

Members (36):
- CAMK1D (calcium/calmodulin dependent protein kinase ID)
- CD24 (CD24 molecule)
- CD52 (CD52 molecule)
- CD55 (CD55 molecule (Cromer blood group))
- CLEC7A (C-type lectin domain containing 7A)
- CXCL8 (C-X-C motif chemokine ligand 8)
- CXCR1 (C-X-C motif chemokine receptor 1)
- CYBA (cytochrome b-245 alpha chain)
- CYBB (cytochrome b-245 beta chain)
- CYBC1 (cytochrome b-245 chaperone 1)
- GRN (granulin precursor)
- HCK (HCK proto-oncogene, Src family tyrosine kinase)
- IGHA1 (immunoglobulin heavy constant alpha 1)
- IGHA2 (immunoglobulin heavy constant alpha 2 (A2m marker))
- INS (insulin)
- INSR (insulin receptor)
- JCHAIN (joining chain of multimeric IgA and IgM)
- LBP (lipopolysaccharide binding protein)
- NCF1 (neutrophil cytosolic factor 1)
- NCF1B (neutrophil cytosolic factor 1B (pseudogene))
- NCF1C (neutrophil cytosolic factor 1C (pseudogene))
- NCF2 (neutrophil cytosolic factor 2)
- NCF4 (neutrophil cytosolic factor 4)
- NOX1 (NADPH oxidase 1)
- NOXA1 (NADPH oxidase activator 1)
- NOXO1 (NADPH oxidase organizer 1)
- PIK3CD (phosphatidylinositol-4,5-bisphosphate 3-kinase catalytic subunit delta)
- PIK3CG (phosphatidylinositol-4,5-bisphosphate 3-kinase catalytic subunit gamma)
- RAC1 (Rac family small GTPase 1)
- RAC2 (Rac family small GTPase 2)
- RAC3 (Rac family small GTPase 3)
- RPS19 (ribosomal protein S19)
- S100A9 (S100 calcium binding protein A9)
- SLAMF8 (SLAM family member 8)
- SLC11A1 (solute carrier family 11 member 1)
- TREM2 (triggering receptor expressed on myeloid cells 2)

Exact source: GO:0045730
